GO term: postsynaptic density protein 95 clustering
Species: Rattus norvegicus
Database: Gene Ontology annotations
Description: The clustering process in which postsynaptic density protein 95 (PSD-95) molecules are localized to distinct domains in the cell membrane. PSD-95 is mostly located in the post synaptic density of neurons, and is involved in anchoring synaptic proteins.
Identifier: GO:0097119
Synonyms: Dlg4 clustering; post-synaptic density protein 95 clustering; PSD-95 clustering
Parent terms: is a protein localization to membrane; part of postsynaptic membrane organization; part of postsynaptic density organization
Aspect: biological process
Evidence codes: IBA biological aspect of ancestor; IDA direct assay; IEA electronic annotation; IMP mutant phenotype; ISO sequence orthology; ISS sequence or structural similarity

Genes annotated directly (7):
- Nlgn2 (neuroligin 2): involved in, ISS; IEA; ISO
- Lrrc4 (leucine rich repeat containing 4): acts upstream of or within, ISO | involved in, IBA
- Cit (citron rho-interacting serine/threonine kinase): involved in, IDA PMID:9870942
- Nrxn2 (neurexin 2): involved in, ISS; ISO
- Reln (reelin): involved in, ISO
- Nlgn1 (neuroligin 1): involved in, IMP PMID:12930820; IDA PMID:19450252; IMP PMID:19450252; ISS; 1 more
- Nrxn1 (neurexin 1): involved in, ISS; ISO
